SH3PXD2A
Homo sapiens, Harmonizome dataset Pathway Commons Protein-Protein Interactions

SH3 and PX domains 2A.  (NCBI Entrez Gene Database, 9644)

Link: http://www.ncbi.nlm.nih.gov/gene/9644
Set type: interacting protein
Association: protein-protein associations from low-throughput or high-throughput protein-protein interaction data
Measurement: association by data aggregation

Genes (264):
ABLIM1, ADAM15, AGAP3, AGER, AGL, AMOT, AMPD2, ARAF, ARAP1, ARHGAP12, ARHGAP20, ARHGEF2, ASAP1, ASAP2, BAD, BAIAP2, BAIAP2L1, BCR, BLTP3B, BRAF, CAMKK1, CBL, CBLB, CCDC6, CD2AP,
CDC25C, CDC42EP1, CDK16, CDK17, CDK18, CEP170, CEP170B, CLASP1, CLASP2, CRTC2, CRTC3, CSK, CSRP1, CTTN, CYFIP2, CYLD, DDX6, DENND1A, DENND4A, DENND4C, DFFA, DIAPH1, DMTN, DNM1, DNM2,
DNM3, DOCK11, DOCK4, DOCK5, EDC3, EGFR, EIF4E2, ELAVL1, ELMO2, EPB41L3, EPS15L1, ERRFI1, EXO1, FANCI, FASLG, FAU, FGD6, FLCN, FNIP1, FOXO3, FRS2, GAB1, GAB2, GAPVD1, GAREM1,
GAREM2, GARRE1, GFPT1, GIGYF1, GIGYF2, GIT1, GRB2, GRIP1, GYG1, GYS1, HACD3, HDAC4, HDAC5, HDAC7, HGS, HUNK, IGF2BP1, INPPL1, IRS1, IRS2, IRS4, KHDRBS1, KIAA0930, KIAA1671, KIF1B,
KIF1C, KIRREL1, KLC2, KLC4, KSR1, LARP1, LIMA1, LMO7, LUZP1, MAP2K1, MAP2K2, MAP3K15, MAP3K2, MAP3K5, MAP3K6, MAP4K3, MAP4K5, MARK1, MARK2, MARK3, MAST2, MAST3, MED28, MLF2, MTMR12,
MTREX, MYCBP, NADK, NAV1, NCKAP1, NCKIPSD, NELFA, NELFB, NET1, NF1, NISCH, ODR4, PAK2, PAK4, PARP8, PARS2, PFKFB2, PHLDB2, PI4KB, PIK3AP1, PIK3C2A, PIK3C2B, PIK3CA, PIK3CB, PIK3CG,
PIK3R1, PIK3R2, PIK3R3, PKP2, PLCG1, PLEKHA5, PLEKHA7, PPFIA1, PPFIBP1, PPM1B, PPM1H, PPP1CA, PPP1CC, PPP2R5D, PPP5C, PRH2, PRKAA1, PRKAA2, PRKAB2, PRKAG1, PRKAG2, PRKDC, PSTPIP2, PTPN11, PTPN12,
PTPN13, PTPN14, PTPN18, PTPRJ, PUM1, R3HDM1, R3HDM2, RAB11FIP1, RAB11FIP2, RADIL, RAF1, RALGPS2, RAPGEF6, RASAL2, RB1CC1, RBBP6, REEP4, RICTOR, RTKN, SACK1B, SAMD4A, SAMD4B, SH2D5, SH3PXD2B, SH3RF1,
SH3RF3, SHC1, SHKBP1, SHROOM3, SIPA1L3, SIRPA, SLAIN2, SLC25A13, SLC25A5, SLC25A6, SMC1A, SNX18, SORBS1, SORBS2, SOS1, SOS2, SPINDOC, SRC, SRGAP2, STAM, STAMBP, STIM1, STIM2, STK3, SVIL,
SYNJ1, TAB1, TANC2, TBC1D1, TBC1D22A, TBC1D22B, TBC1D4, TBC1D5, TEC, TP53BP2, TPD52L1, TRIM32, TSC2, TSG101, TTC28, TTYH2, UBC, ULK1, USP54, USP8, VAV3, VIPAS39, VPS33B, WASL, WDR44,
WDR6, WDR77, WIPF1, WIPF2, WIPF3, WNK1, YWHAB, YWHAE, YWHAG, YWHAH, YWHAQ, YWHAZ, ZCCHC8, ZFP36L2
